ABplppppp
Caenorhabditis elegans, Alliance of Genome Resources curated wild-type expression

embryonic cell

Identifier: WBbt:0006574
Parent terms: is a embryonic cell

Genes expressed here (6):
- egl-18 (Putative transcription factor egl-18): (Nematoda Life Stage, in situ reporter) PMID:11532911
- elt-6 (Transcription factor elt-6): (Nematoda Life Stage, in situ reporter) PMID:11532911
- hlh-2 (Helix-loop-helix protein hlh-2): (Nematoda Life Stage, immunohistochemistry) PMID:9187144
- mab-5 (Homeobox protein mab-5): (Nematoda Life Stage, in situ reporter) PMID:1363090
- pal-1 (Homeobox protein pal-1): (Nematoda Life Stage, immunohistochemistry) PMID:11133155
- ten-1 (EGF-like domain-containing protein;Teneurin-1;Tox-GHH domain-containing protein): (Nematoda Life Stage, in situ reporter) PMID:15936327
